Organism: Mus musculus
Source: Gene Ontology annotations
Aspect: biological process
Evidence codes: IBA biological aspect of ancestor; IDA direct assay; IEA electronic annotation; IMP mutant phenotype; ISO sequence orthology

Genes annotated directly (49):
- Adam2 (a disintegrin and metallopeptidase domain 2): acts upstream of or within, IMP PMID:16504143
- Alk (anaplastic lymphoma kinase): acts upstream of or within, IMP PMID:17487225
- Atp6v1b1 (ATPase, H+ transporting, lysosomal V1 subunit B1): acts upstream of or within, IMP PMID:23028982
- Bbs1 (Bardet-Biedl syndrome 1): acts upstream of or within, IMP PMID:18032602
- Bbs2 (Bardet-Biedl syndrome 2): acts upstream of or within, IMP PMID:15539463
- Bbs4 (Bardet-Biedl syndrome 4): acts upstream of or within, IMP PMID:15539463
- Cntnap2 (contactin associated protein-like 2): involved in, ISO
- Crhr1 (corticotropin releasing hormone receptor 1): involved in, IEA
- Drd2 (dopamine receptor D2): acts upstream of or within, IMP PMID:11303741 | involved in, ISO; IEA
- Drd4 (dopamine receptor D4): involved in, IEA
- Fgfbp3 (fibroblast growth factor binding protein 3): involved in, IMP PMID:20851768
- Gabrb3 (GABRB3, gamma-aminobutyric acid type A receptor subunit beta 3): acts upstream of or within, IMP PMID:29086765; IMP PMID:29391390
- Gabrg2 (gamma-aminobutyric acid type A receptor, subunit gamma 2): acts upstream of or within, IMP PMID:15850489
- Grik1 (glutamate receptor, ionotropic, kainate 1): acts upstream of or within, IMP PMID:17245443
- Grm7 (glutamate receptor, metabotropic 7): acts upstream of or within, IMP PMID:12814372
- Mafg (Maf bZIP transcription factor G): acts upstream of or within, IMP PMID:9679061
- Met (met proto-oncogene, receptor tyrosine kinase): acts upstream of or within, IMP PMID:12397180
- Naglu (alpha-N-acetylglucosaminidase (Sanfilippo disease IIIB)): acts upstream of or within, IMP PMID:25524704; IMP PMID:26607664
- Ncstn (nicastrin): acts upstream of or within, IMP PMID:27008863
- Ndufs4 (NADH:ubiquinone oxidoreductase core subunit S4): acts upstream of or within, IMP PMID:28327638
- Nlgn3 (neuroligin 3): involved in, ISO
- Nr4a3 (nuclear receptor subfamily 4, group A, member 3): acts upstream of or within, IMP PMID:11784868
- Nrxn1 (neurexin I): acts upstream of, IMP PMID:19822762 | involved in, IBA; IEA; ISO
- Nrxn2 (neurexin II): involved in, IBA; ISO
- Nrxn3 (neurexin III): involved in, IBA; ISO
- Pax5 (paired box 5): acts upstream of or within, IMP PMID:23349049
- Pcdh17 (protocadherin 17): acts upstream of or within, IMP PMID:23684785
- Pten (phosphatase and tensin homolog): involved in, IMP PMID:16675393
- Rnf180 (ring finger protein 180): acts upstream of or within, IMP PMID:23926250
- Septin5 (septin 5): involved in, IMP PMID:19240081
- Shank1 (SH3 and multiple ankyrin repeat domains 1): involved in, IEA; ISO
- Shank2 (SH3 and multiple ankyrin repeat domains 2): involved in, IMP PMID:22699620; ISO
- Shank3 (SH3 and multiple ankyrin repeat domains 3): involved in, ISO
- Slc10a4 (solute carrier family 10 (sodium/bile acid cotransporter family), member 4): acts upstream of or within, IMP PMID:23022458
- Slc1a1 (solute carrier family 1 (neuronal/epithelial high affinity glutamate transporter, system Xag), member 1): involved in, IMP PMID:28886095
- Slc1a2 (solute carrier family 1 (glial high affinity glutamate transporter), member 2): acts upstream of or within, IMP PMID:9180080
- Slc32a1 (solute carrier family 32 (GABA vesicular transporter), member 1): acts upstream of or within, IMP PMID:29086765
- Slc7a11 (solute carrier family 7 (cationic amino acid transporter, y+ system), member 11): acts upstream of or within, IDA PMID:29024663
- Slitrk1 (SLIT and NTRK-like family, member 1): acts upstream of or within, IMP PMID:18794888
- Slitrk5 (SLIT and NTRK-like family, member 5): acts upstream of or within, IMP PMID:20418887
- Sptbn2 (spectrin beta, non-erythrocytic 2): acts upstream of or within, IMP PMID:20231455
- Sptbn4 (spectrin beta, non-erythrocytic 4): acts upstream of or within, IMP PMID:1634998; IMP PMID:17197442
- Tpgs1 (tubulin polyglutamylase complex subunit 1): acts upstream of or within, IMP PMID:12242242
- Trmt1l (tRNA methyltransferase 1 like): acts upstream of or within, IMP PMID:17198746
- Tsx (testis specific X-linked gene): acts upstream of or within, IMP PMID:21912526
- Tuba1a (tubulin, alpha 1A): involved in, IMP PMID:17218254
- Ulk4 (unc-51-like kinase 4): acts upstream of or within, IMP PMID:29391390
- Unc79 (unc-79 homolog): acts upstream of or within, IMP PMID:20714347
- Zfhx2 (zinc finger homeobox 2): acts upstream of or within, IMP PMID:23300874

Further genes annotated to more specific terms (158):
Pbx3, Grin1, Hipk2, Adam22, Chrna4, Chrnb2, Zmpste24, Trh, Fgf12, Sdk1, Pum1, Crhbp, Homer2, Chrnb4, Ntf5, Agtpbp1, Tsc1, Prex2, Oprl1, Adra1b, Ehmt2, Efnb3, Sez6l, Gpr39, Chl1,
Glra1, Gip, Tshr, Mir23a, Ntan1, Cntn2, Htra2, Oprd1, Chrnb1, Fgf14, Grin2d, Ap3b2, Pmp22, Agrp, Dmbx1, Adh1, Cxcl12, Id2, Npy, Nos1, Cend1, Oprk1, App, Kcnj10, Atp1a3,
Scn8a, Chrna5, Atp1a2, Idua, Ppara, Fosb, Btbd9, En1, Cartpt, Hcrt, Grm2, Homer1, Hexa, Dbh, Gigyf2, Drd1, Cacna1c, Cdk5, Fabp1, Prkn, Bc1, Mir96, Abl2, Fxn, Sez6l2,
Gal, Foxa2, Ccnd2, Hoxb8, Slitrk6, Parp1, Chrna6, Klhl1, Hoxd10, Ppt1, Cacnb4, Rnf170, Atg7, Abhd12, Drd3, Ghsr, Cacna1a, Chrna7, Hoxd9, Vps13a, Glrb, a, Lgi4, Sez6, Cnp,
Lep, Nr4a2, Gbx1, Fgf2, Chrna3, Chd7, Slc6a4, Usp46, Kalrn, Eps8, Oxr1, Chat, Htr2a, Scn1a, Uchl1, Nlgn2, Otog, Enpp1, Penk, Atxn1, Htr2c, Aldh2, Uchl3, Clcn3, Oprm1,
Crebbp, Inpp5f, Mapre3, Park7, Arcn1, Ntsr1, Tmod1, Zic1, Arrb2, Snca, Tbce, Npc1, Dmrt3, Fadd, Fkrp, Ctns, Epha4, Cstb, Cln8, Dab1, Pcdh15, Prlhr, Sncg, Bdnf, Pafah1b1,
Pnoc, Ngf, Mecp2, Ppp1r1b, Wdr47, Mapt, Ghrl, Kcnma1

GO term: adult behavior
Behavior in a fully developed and mature organism.
Identifier: GO:0030534
Synonyms: adult behavioral response to stimulus; adult behaviour; adult behavioural response to stimulus
Parent terms: is a behavior
Child terms with annotated genes: adult feeding behavior (12); adult locomotory behavior (115); behavioral response to nicotine (12); behavioral response to cocaine (25); behavioral response to ethanol (17)
